Organism: Schizosaccharomyces pombe
Source: Gene Ontology annotations
Aspect: biological process
Evidence codes: IDA direct assay

Genes annotated directly (1):
- cta3 (P-type calcium transport ATPase Cta3): involved in, IDA PMID:11932440

GO term: potassium ion export across plasma membrane
The directed movement of potassium ions from inside of a cell, across the plasma membrane and into the extracellular region.
Identifier: GO:0097623
Synonyms: potassium export across plasma membrane; potassium ion export from cell
Parent terms: is a potassium ion transmembrane transport; is a export across plasma membrane
